Organism: Homo sapiens
Source: Harmonizome dataset GO Biological Process Annotations
Set type: biological process
Association: gene-biological process associations from curated gene annotations
Measurement: association by literature curation

Genes (15):
IL10 NFKBIA C1QTNF3 FBXW11 FAF1 BMP7 CYLD G3BP2 PPM1A PSMD10 NLRP3 CCDC22 PPM1B UACA LITAF

Set: negative regulation of nf-kappab import into nucleus
Any process that stops, prevents, or reduces the frequency, rate or extent of the transfer of NF-kappaB, a transcription factor for eukaryotic RNA polymerase II promoters, from the cytoplasm into the nucleus, across the nuclear membrane. (Gene Ontology, GO_0042347)
Link: http://amigo.geneontology.org/amigo/term/GO:0042347
